mmu-miR-5104b-5p
Mus musculus, DIANA-TarBase v9

Targets supported by HITS-CLIP (14):
Acadm Arf1 Atp6v1b2 Bpnt2 Clk4 Fam117b Lyst Midn Patl1 Rbms1 Slc26a2 Slc3a2 Vcpip1 Zfp36
